Relations of Homo sapiens DUSP14 in MSigDB transcription factor motif sets, through Pathway Commons

DUSP14 has its expression controlled by BACH2; CDC5L; FOXN1; HLF; JUN; MAZ; NF1; NKX2-1; SP3; TLX2.